Organism: Homo sapiens
Source: Harmonizome dataset Guide to Pharmacology Chemical Ligands of Receptors
Set type: ligand (chemical)
Association: receptor-ligand (chemical) associations by expert curation
Measurement: association by literature curation

Genes (1):
NR3C1

Set: fluorometholone
A member of the class of glucocorticoids that is Delta(1)-progesterone substituted at positions 11beta and 17 by hydroxy groups, at position 6alpha by a methyl group and at position 9 by a fluoro group. Used for the treatment of corticosteroid-responsive inflammation of the palpebral and bulbar conjunctiva, cornea and anterior segment of the globe. (Chemical Entities of Biological Interest Ontology, CHEBI_31625)
Link: http://www.guidetopharmacology.org/GRAC/LigandDisplayForward?ligandId=7079
